Gene list: RNA polymerase II transcription factor complex (GO:0090575)
Species: Caenorhabditis elegans
Database: WormEnrichr library GO Cellular Component GeneRIF
Set type: genes linked to the term through PubMed papers that mention both

Genes (9):
- cdk-9 (putative cyclin-dependent kinase 9)
- dot-1.1 (Histone-lysine N-methyltransferase, H3 lysine-79 specific)
- eaf-1 (Ell-associated factor Eaf)
- hsp-16.2 (Heat shock protein hsp-16.2;SHSP domain-containing protein)
- set-1 (Histone-lysine N-methyltransferase set-1;SET domain-containing protein)
- zfp-1 (Zinc finger protein zfp-1)
- feh-1 (Amyloid beta A4 precursor protein-binding family B member 2-like;Protein Fe65 homolog)
- mdt-15 (Mediator of RNA polymerase II transcription subunit 15)
- lin-53 (putative histone-binding protein lin-53)
